# SYK (spleen associated tyrosine kinase)

Organism: Homo sapiens
Source: KEA3, HIPPIE library
Content: binding partners from HIPPIE

Interacting proteins (279):
HDAC3, SMARCB1, FCER1G, ERBB4, CAND1, XPNPEP1, PLGRKT, STK38L, GRB2, SH3BP2, RANBP6, PXN, MAPK3, MAPK14, CD3E, RHOU, AR, PKN2, SHC2, MSN, SLC25A6, GRAP2, RAB11A, PTPRO, MET,
CD72, GEMIN4, APP, HDAC4, PPM1B, INPP5D, HEXIM1, MAL, GABARAPL1, BET1, TLR9, JUN, TGOLN2, CRKL, SNCA, SNX8, PIK3R3, IARS1, TOMM22, SYNC, EEF1G, VCAM1, TUBG1, CD4, TUBA4A,
MSH3, TRAIP, RASA1, SIT1, FYN, TRAF3, TAMALIN, HDAC9, UBD, HNRNPU, FGR, CBLB, RIOK2, SH2D2A, PICALM, NEDD4, PYCARD, MS4A2, CTTN, COX14, STAT5A, GABARAPL2, VAV2, GPX1, PAG1,
RPL17, MED23, PLD1, CD79B, RPS10, NUDC, HGS, SELPLG, RPS6KA2, MDM2, GAB1, FBXO6, SUMO3, IKBKE, HDAC1, FLNA, CUL1, TRAF3IP2, PLA2G4A, JMJD6, RNF181, EPRS1, PIK3R1, RNF123, HDAC2,
NCK1, DBNL, PPME1, DARS1, SFXN1, AIMP2, MARS1, MED4, FN1, CSF3R, EEF1E1, MYC, CYLD, TANK, SLA, RPS6KB2, FCGR1A, DYSF, CIAPIN1, AURKAIP1, SUMO1, LYN, PIK3CD, ERBB2, POU2AF1,
SAMD9, TRMT1, PIK3CG, VBP1, DPP9, UBASH3B, FCGR2A, DARS2, IL17RA, JAK3, CASP1, CD19, UBE2S, SIRT7, PIK3R2, PTPRC, STAT1, CBL, NEDD8, HSPA4, TNFRSF1A, CSF2RB, NTRK1, PIH1D1, MAP3K7,
FLT3, RPSA, MYD88, UBA1, OFD1, PTPN6, PLCG1, HCLS1, PRKCA, RPL21, TBK1, VIM, PLD2, LAT, RARS1, SOD1, EGFR, SHC1, MAPK1, SYK, BLNK, NFAM1, RPL19, HMGCS1, SP1,
LAMB1, COX4I1, PTK2, IPO7, CD22, SIRPB1, HDAC6, APEH, IL15RA, SLC4A1, ABCE1, PRKD1, SRC, GAPDH, CD8A, GAB2, TERF1, ITGA4, RPS6KB1, PHF11, CRK, LAX1, EFTUD2, ESR1, FRS3,
COPS5, PAFAH1B1, CD37, TRAF6, BCAR1, SH2B2, TXLNA, CDC73, TNIP2, DUS3L, RAD18, MAPT, VAV1, SSB, PDK1, ITGB2, USP25, EZR, ITGB3, PIK3CB, PIK3CA, FCGR3A, LARS1, SH3RF2, QARS1,
PEAR1, TLN1, BTK, PLCG2, OTUB1, CCT8, TCAM1P, NFKBIA, SUMO2, PTK2B, GRM1, LCK, TYROBP, ESR2, MCM2, CD79A, NLRP3, RPL36, FCER1A, SIRPA, HCK, STAT3, AIMP1, RAB9A, FSAF1,
IL2RB, TLR3, CD247, FCRL3, HAVCR2, HSD17B10, BRCA1, LRRFIP2, MEGF10, TUBA1A, KIT, TLR4, CD8B, PTPN1, JAK1, PKM, ARF6, PTPN11, PSMA3, RAB5A, TARS3, MRPL58, NR3C1, ERBB3, ZNF598,
SEC23B, PRKAR2A, LCP2, EPOR
